Organism: Homo sapiens
Source: Probes & Drugs

Targets (4):
- DRD1 (dopamine receptor D1): biochemical pActivity 7.28
- ADRA1A (adrenoceptor alpha 1A): biochemical pActivity 7.97
- HTR7 (5-hydroxytryptamine receptor 7): biochemical pActivity 7.96
- DRD2 (dopamine receptor D2): biochemical pActivity 8.85

Compound: ERGOCRISTINE
